Organism: Mus musculus
Source: miEAA, KEGG mature

microRNAs (51):
mmu-miR-1192 mmu-miR-1195 mmu-miR-1199-5p mmu-miR-129-5p mmu-miR-138-5p mmu-miR-139-5p mmu-miR-142a-5p mmu-miR-146b-5p mmu-miR-149-5p mmu-miR-155-5p mmu-miR-181a-5p mmu-miR-195a-5p mmu-miR-199a-5p mmu-miR-200a-3p mmu-miR-204-5p mmu-miR-217-5p mmu-miR-22-3p mmu-miR-223-3p mmu-miR-298-5p mmu-miR-29b-3p mmu-miR-3082-5p mmu-miR-3089-5p mmu-miR-335-3p mmu-miR-340-5p mmu-miR-344d-3p
mmu-miR-344e-3p mmu-miR-34a-5p mmu-miR-3572-3p mmu-miR-363-5p mmu-miR-369-3p mmu-miR-374b-5p mmu-miR-410-3p mmu-miR-466d-5p mmu-miR-466i-5p mmu-miR-466k mmu-miR-466l-3p mmu-miR-466l-5p mmu-miR-466q mmu-miR-495-3p mmu-miR-5101 mmu-miR-5135 mmu-miR-665-3p mmu-miR-709 mmu-miR-741-3p mmu-miR-743a-3p mmu-miR-743b-3p mmu-miR-759 mmu-miR-7b-5p mmu-miR-804 mmu-miR-876-5p
mmu-miR-9-5p

microRNA set: Nicotinate and nicotinamide metabolism
